BL5036 (CHD8)
Homo sapiens, Harmonizome dataset NURSA Protein Complexes

Set type: protein complex
Association: protein-protein complex associations by identification of protein in complex recovered using IP-MS
Measurement: protein complex by immuno-precipitation followed by mass spectrometry

Genes (155):
ABCF2 ACTG1 ACTG2 ANLN ANXA2 AP2A1 AP2B1 AP2M1 ARHGEF6 ARHGEF7 ATP10A C4B CBFA2T2 CCAR2 CCNB1 CCT2 CCT4 CCT7 CCT8 CD2BP2 CDK9 CHD7 CHD8 CHD9 CHERP
CTNND1 DDB1 DDX17 DDX39A DIDO1 DNAJA1 DNM2 DOCK4 DUSP10 EEF1A1 EEF1A2 EFTUD2 EHD4 EIF4A3 EIF4G1 ELMO2 EPRS1 FHL3 FHOD1 FKBP15 FLYWCH2 GATAD2B GCN1 GTF2I GTF3C1
GTF3C5 HCFC1 HNRNPK HNRNPU HSP90AA1 HSP90AB1 HSP90B1 HSPA1B HSPA1L HSPA2 HSPA5 HSPA6 HSPA8 HSPB1 IQGAP1 KCTD15 KIAA0513 KIFC1 KPNA1 KPNA2 KPNA5 KPNA6 KPNB1 LMNA MAD1L1
MARS1 MATR3 MDC1 MDN1 MRGBP MSH2 MSH6 MTA2 NDRG1 NUCLEOLIN NUMA1 OCRL PARP1 PCBP1 PCBP2 PFKP PJA2 POLR2E PRDX1 PRPF6 PRPF8 PSMC5 PSMC6 PTBP1 PUF60
QKI RAB33B RACGAP1 RAD21 RAVER1 RFC2 RFC3 RFC4 RIF1 RPL13 RPL21 RPLP0 RPS3 RPS4Y1 RPS6KB2 RPS8 RUVBL1 RUVBL2 SART1 SEPTIN2 SEPTIN7 SEPTIN9 SETD2 SHMT1 SHTN1
SMC1A SMC3 SNRNP200 STK25 SYNE1 TARDBP TDRD3 TK1 TOP3B TRIM21 TRIM28 TRIM47 TRIP13 TUBA1C TUBA3E TUBB TUBB2A TUBB4B TUBB6 TUBB7P U2AF1 UBA52 VIM WRNIP1 XPO4
XRCC6 YLPM1 YWHAB ZBTB11 ZFP91
